Organism: Caenorhabditis elegans
Source: WormEnrichr library GO Molecular Function GeneRIF
Set type: genes linked to the term through PubMed papers that mention both

Genes (10):
- apl-1 (Amyloid-beta-like protein)
- clh-3 (Chloride channel protein;Chloride channel protein clh-3)
- crn-4 (3'-5' exonuclease crn-4)
- glb-33 (G-protein coupled receptors family 1 profile domain-containing protein)
- mcu-1 (Calcium uniporter protein, mitochondrial)
- mtl-1 (Metallothionein-1)
- mtl-2 (Metallothionein-2)
- sod-1 (Superoxide dismutase)
- sod-5 (Superoxide dismutase)
- ttm-1 (Zinc transporter ttm-1)

Gene list: transition metal ion binding (GO:0046914)
